Epididymis (part 1 of 4)
Homo sapiens, Enrichr library Jensen TISSUES

Set type: genes or proteins expressed in a tissue or cell type
Resource: http://tissues.jensenlab.org/

Genes (12453):
LINC02902 NCBP1 ZNF717 GDF10 RGS17 C2orf69 PYGB PROSER1 SCN3B TNFAIP3 UBE4B NOL11 UBQLN1 USF2 NUP153 NPY5R MS4A1 AFAP1 TEX261 FRMD3 DNAH11 LRTM1 ADAT1 SRGAP3 NPIPA1
SSB PRR23A ADGRE1 ANKRD31 LCOR WFIKKN1 FAH C15orf62 CAPRIN1 JAG2 RBM25 FEM1B SYNC RPGR RSRP1 BHLHE22 PRSS57 ADAR EFNA4 IL17RB YTHDC2 ZNF114 THOC1 IFT20 MAP3K1
EI24 PASD1 C18orf54 EPHA2 NTN1 GPRASP1 CACTIN METTL1 YI029 CCDC181 NCR3LG1 PRAF2 ISY1 PXDNL TACC1 RIPK3 NCOA1 AVEN STYXL1 TAB1 DYNC2I2 CAST C11orf52 ADK NISCH
MAD2L2 RAB5B RFK TPD52 BPIFC KRTAP23-1 FAM20C FUCA2 ABRACL WDR64 ECM1 PDE4DIP SLMAP PAN3 OR2AK2 MTREX NEK7 PTPRN2 FECH UNC13C OR1B1 NBEA TAFA3 RPL11 WFDC1
RBM18 PRICKLE2 H2AC20 CABP1 APAF1 B3GALT5 PLA2G2D HTR2B UCN3 GPI GADD45GIP1 ERBIN ACOT2 PER3 P3H2 IRAK3 MRPS26 JAG1 BEND4 SPINK8 NECTIN3 SHE C7orf25 PDE7A DDIAS
MAST2 ATP5F1D SLC23A3 SPOPL FUBP3 IKZF1 PLEK2 WASF1 VPS26C U2AF1 MSANTD3-TMEFF1 GLI2 PARD3 ERGIC3 PAQR6 CMYA5 MID1IP1 AP3M2 FOXN1 TTI2 RNF207 ZSWIM8 C1orf94 TOPORS SAMD10
SNX2 DNAI7 PPA1 VMO1 LOC100288332 SOX8 ROCK2 ZFC3H1 RUVBL2 KLF7 ZFY NUDT12 ATP8B1 DLGAP2 NPTXR ARL13B OSBP2 NRP1 STEEP1 SKIC3 PSMD13 SLC38A2 CFAP300 LOXL2 MAGOHB
RPL10A TRIP13 ZDHHC13 SLC24A1 TSPAN31 RNH1 TMX4 GCNT3 BRF2 NOP53 GATC HILPDA BRD4 MAP3K8 LRP2 WBP1L C8orf48 LZTS1 CARMIL3 ERN2 AKR1C3 SF3A3 S100A1 NLRP11 ITGAE
ARHGDIA SFN PLEKHG4 KIF1A BAG3 XIRP1 ZNF70 CYYR1 MME OR5T3 CYB561 TRIM58 MAP7 DCAF12L1 ATP8A1 NCBP2L MAK16 GSTZ1 BTG1 SEC31A SAMTOR EML5 KIFBP RNF17 HSPB8
RPS14 C22orf46P CEACAM16 GRN PDCD1 RFPL3S MAN2B1 DAB2IP AGL NME7 TMEM62 PEX1 MAEL EIF4G3 MOSPD3 H2AP PTPRA CYP2C8 ABCA12 SNX5 EME1 MTG1 TRIM17 ZNF644 CEBPB
PCBP3 GRK2 RP9 ATM ZNF823 SHLD2 ITIH5 CUL1 SCML1 KRT80 NCR2 CLASP1 COMMD8 BAIAP2L1 MX1 AMTN CLDND1 ITLN1 SNX3 BCKDK OR10R2 PCYT1B FTH1 TMEM132E-DT SLC38A12
KCNK1 HMGN3 RSPH14 SUDS3 ARMC5 CDT1 DRAP1 NEGR1 DAAM2 GLE1 KRT8 SPATA33 PDE6D CDK12 C2CD5 ZNF598 MSX1 CAAP1 KLRG1 RORA VPS26B UPK2 MDH1 SLC38A11 CCNE2
NFS1 TRAPPC8 CDK7 SAMD3 NUDT17 PAK4 GGH NADSYN1 SAMHD1 U2AF1L4 ZNRF3 MRPL24 CSMD2 SEC23B GPR155 CCDC63 KPNA5 MFSD2B RBM4B C10orf67 SYNGR4 HEMK1 HPS4 SLC38A1 CIPC
ZNF207 TMEM230 GNG5B EXOC1 GPR176 FAM53A GIMAP5 ZKSCAN8 TIGD1 WDR74 COG1 MAX SAT2 MPST ULK2 HCAR2 AMDHD1 ZRANB2 IRAK1 CHPF2 PPIP5K1 ASAH1 CCDC184 MPZL3 EFCC1
BCL6 DYNLT3 ISOC2 LHFPL1 PCBP1 ACOT7 LGI2 CEP120 NUFIP2 SDHA AGPAT2 SMAGP PDIA6 POTEC COPS8 SAMD12 SLC2A7 DNAJA1 H2BC11 ZNF827 DNAJC6 NSMAF RFXANK EMC6 BLOC1S4
RPRD1A POFUT1 ADGRL3 MAP4K3 BRD7 SACS GPRIN2 NFKBID COA1 CPTP MYL5 IDH3A RCN2 SEC63 USP13 LRP5L AMPD1 ZNF200 BUB3 ZNF281 CDC34 RESF1 OR5V1 SLC5A9 H2BC1
YARS2 ACTR3C IL22RA2 TRABD2A KAT2B RC3H1 PLD6 GATD1 PUM2 CSK MCM3AP CACNG1 VBP1 EDNRB MORC2 CABCOCO1 ATG14 BICDL2 RAB34 OGN FRMPD2 RSPH1 SPIDR CTXN2 TSHZ2
PKD1 TNFRSF9 ADI1 CSTA CILK1 CMKLR2 ABCB9 THYN1 COL3A1 TBX19 ANAPC2 FAM186B BCORL1 CST9 SH3BP2 ARHGEF35 LRRC8D USF1 VRTN RXRA SLFN13 C6orf62 ZNF552 TLCD4 LUZP1
SLC1A1 DENND4C DNAL1 SOST FASLG SACK1E SEL1L3 SLC51A TM7SF3 VCP RACK1 GPBP1L1 TSPAN1 DEFB132 DCAF11 ZNF687 SPOCK2 SMCO3 ARK2N GOLM2 NR1H2 CDNF LANCL1 H2AC1 ZNF280D
CEBPG POLR2J NONO RNPEP CTNNA3 LRP4 MSTN ABCG8 ZNG1A TBK1 CALHM6 ANAPC4 SYT5 WEE1 ZCCHC17 SFXN5 CILP2 FAM117B UROD ZNF764 EIF2A SMARCD3 DDX23 IRS4 PGAM4
ZIC4 USH1C ZNF662 ECT2L DENND3 CFAP410 DDX43 FAM110C ENOPH1 COL24A1 CDH17 TMEM222 KRT34 FDX1 ANKK1 PSMB6 KMT2A PCDH19 RMI1 ENOSF1 ERAL1 SGMS2 ZNF124 POLRMT ABCF2
CLINT1 CFAP47 KIF21A ZNF181 METTL22 PIN4 YPEL3 C18orf63 ZNF511 ERG28 CAMSAP2 DMP1 KIF1B ARHGEF15 GLS NRROS BTBD8 ACOT13 CCNA2 RWDD1 ATXN1 SH3RF2 MYOM1 CNBD2 GLRX5
MFSD6L KIF15 DIS3L2 CRP CMPK2 IPMK UTP14C SMC6 BCAP31 EIF6 LRRC43 AGGF1 ZNF467 CPSF6 PTCHD4 PRSS48 MASP2 ARHGDIG CCN1 SYTL4 TRIM41 NUDC SPEN USP17L15 MAPKAP1
POU4F3 SCD5 PHB1 TRPC4AP MPRIP H4C13 CNTLN CXCL8 RPS3 FAM47A ACADS PTH1R PMPCB BHMT2 DENND2D MUL1 CCNJL TTC39B NECTIN1 TFB2M FAM161A SIRT1 HRH1 URGCP RTL10
SKA1 EGFL7 NPM1 EFCAB8 PTPN13 FGF1 ZNF501 HES3 SH3TC1 GIP MYG1 GRM5 FOSL2 FIG4 ENTPD1 VWC2 DIABLO NUTF2 CRISP1 CCDC27 YIF1A RELN MRPS5 BSND LTAP1
PON2 DACT2 CHCHD4 NSMCE1 TEX29 TRIM67 TSNAXIP1 ZNF521 CAMK2A HAUS4 STX18 FOXD4 CCDC171 GSPT1 DQX1 B3GALNT2 FADS3 SFT2D1 MICOS10 LATS1 CCT5 LAMB1 TIMM50 PGK1 C5orf46
SHISA4 ZFR RBBP9 CSMD3 RPAIN TMCO6 IQCF5 RTRAF KLF3 FIBP NEUROG2 UCMA SPIN2A ACAP3 LOC728741 ZNF852 PPAT CASP8 ISCU SERGEF TET3 SEC24A RERGL POFUT3 CNOT9
HELLS COL16A1 ATP6V1D CDH2 ALG12 TLX2 TBL1Y GALNT14 STAU2 PSMB3 ZBTB24 LRRC69 RNF41 DVL3 PDPK1 SEC16B TMEM119 RAB6B POLR3K SLC44A3 PLCB3 NEMP1 CDR2 ZGLP1 MRPL34
CBLB DLD ZNF3 TMEM182 HMGCR SKI TUBB8 ABHD1 CCNQ NRSN2 SMYD3 PTP4A2 SNX21 LRRC70 NBPF15 MYL7 TMEM237 LMAN2 ZNF266 INKA2 GJC3 NARS1 ZNF529 IGFALS NSDHL
HOOK1 CFAP53 KLHL29 NANOG SPTBN4 PKN3 KCNS3 HTR7 EFCAB6 CD40 GRAP SEPTIN7 MMP8 ACACA KATNBL1 CHADL NUCB1 INPP4A FUCA1 ITCH FAM193A ACTN1 ZNF320 NSD2 UCP3
HOXA5 ADAMTS20 WFDC9 SNF8 CYP26B1 SLC52A1 C8orf34 PGAM2 ECHDC2 WDR48 H1-1 ADAM22 PCYOX1 TCIRG1 ROPN1B FAM120A KBTBD7 SLC16A12 OSBPL6 TUBB1 MALRD1 NIPAL3 EPS8 MTM1 ZNF71
GMFG IFI16 MEGF10 FSIP1 HSPA9 PFN1 TPRKB CASP9 UCHL1 EIF2S3 WDR83 ERICH6B CIROZ FST UTP11 DLGAP1 A4D104 PIWIL4 DNAJC14 HSP90B1 ZC3H14 PROKR1 PRDM4 ACMSD SCAMP4
SS18L1 TKTL1 NXNL1 ZNF415 SLC26A1 SLC22A12 TSNAX HUS1 MT-CO2 MCU NGB ACTN4 NQO1 AHI1 GTF3C6 FIGN C4orf46 IGBP1 S1PR3 HMGN5 PRR9 CMTR2 MCM5 MMP15 RNASEH1
ZMYM4 LRAT SGF29 Q1AN28 RIPOR3 KCNC3 PCDHB5 SLC2A10 ZBTB16 DNAH14 KCNK15 CLRN1 RPL23 NUMBL KBTBD13 PDK4 FHIP2A GATAD2B BDKRB1 TMEM215 ISG20L2 HOXA9 DET1 PFDN4 ECE1
DPP8 FAM169BP GOLM1 GBF1 DOCK1 FGD5 SLC27A5 NASP ERCC3 C6orf58 ALKBH8 ROBO3 YES1 MYOM2 PDE1C CALHM2 REXO1L11P LETM2 NPM3 AVL9 TUFM GIGYF2 CCDC157 MST1R ZRSR2
FMO1 WDFY4 POLDIP3 WDR4 CRACD ITGB7 VWA5A ZC3H8 OR13D1 IL23A CAPN1 SIDT1 C20orf96 SDHAF3 ATP2B1 MRAS TCFL5 TMEM181 DPYSL3 GYG2 MT1E BCL7C HBP1 CDKL5 CCDC136
CYSRT1 KLHL31 PPP1R3E STT3A SLC4A9 NSFL1C STYXL2 MYBL2 OR5L2 PPIA ASPA BTF3L4 MMADHC MBD3 IL20RB VASH2 ACTL9 COPRS NAPG DNAAF1 OGFOD3 ZFYVE9 DHRS7B SPATA32 TMLHE
ZNF197 PNPLA1 CRBN LARP4 ADIRF TM9SF4 NUP133 HPGDS SLX4IP GFRA2 EXOC8 NOLC1 STIM1 UFSP2 COPB1 CCR4 NFE2L1 CHST2 CAP1 SLC66A1LP UBE3B GIT1 CUL2 SDSL PLAC1
JMJD4 TTLL11 Q6ZRK0 ZC3HAV1L RGS14 TAS1R3 SLC41A3 GSTT1 COPS7B CEP152 OTOL1 COL10A1 MCOLN3 OTUD6B TRIM29 HTR1D MYL12B LAPTM5 PAPPA USP24 SMIM20 LGR4 GPR150 DCUN1D1 CDK20
KLHL33 KRT79 RNMT IFT43 KCTD13 WDR18 H2AZ2 LRFN2 MTG2 PHAF1 ZNF232 MKRN1 CHML MPDZ LEFTY1 INHA ATG101 HSBP1L1 SLC41A2 TUBA3E SHC3 SLC52A3 SHISA5 HAUS6 CACNG5
RCC1 POGLUT2 FAM20A OPCML XPA BPNT2 RPL26L1 TMEM192 CCDC34 NAA25 PLK1 RBKS EN2 PEX16 INCA1 SAXO2 OXER1 THAP2 P3H4 KIF6 ARID4A HRK AMER3 PTGIS ARHGAP19
STON2 SMAD7 ZNF8 PDCD2 ABHD12B PRAME SOCS2 UBXN11 SYBU CATSPERQ CACNA1A ZNF366 CDPF1 NAA40 SEC61G MEP1A KLHL30 TMEM53 Q9P184 ATF5 H2AX CCNL2 NLRX1 NKX2-2 YY2
OR4A47 STK36 RSPRY1 RNF214 FEN1 GPC1 CD53 PRRC1 SGTA UBXN7 ENPEP MXRA7 ZNF615 RASSF5 SWI5 ADAM7 PRMT5 TLE1 SNW1 MFN2 PTDSS2 DHX36 CIAO1 TNFRSF11B RBBP6
LDLRAD4 SFMBT1 DIP2C CACNA2D4 ZNF746 ZNF334 KCNRG JRKL GPR31 RAPGEF3 SLC27A3 OFD1 PRMT8 SPCS3 ISL1 C22orf23 NOBOX NDST2 SLC22A16 SF3B4 RAD23A ZNF404 CIART IFT70B MST1
GOLGA3 KHDRBS1 HOXB1 NVL ACADVL IFNA5 JAKMIP3 SLC6A14 ETNK2 SNX17 TPK1 ADAMTS6 C1orf105 TOPAZ1 TIMM10B CLTB ENTPD6 RTL3 TMEM151A PYGO1 AP2M1 NAA10 PDSS1 DPYSL2 TMCC3
ACTRT3 AOC1 TUBA1A GLRA2 HPCAL1 PRCC DHX38 PRIMPOL AMACR OTUB2 VPS4A FRAT1 MAP1LC3B BEX1 ZNF839 APOBEC3D DOK1 IKBIP CTSC C10orf55 ZNHIT3 MED16 IRF2 NDUFS3 NDUFA1
FBXO42 CCDC158 LDOC1 VCX2 AGTRAP DEFB118 SLITRK3 MT-ND3 STK33 ESR2 CCNDBP1 KCNK16 H2AC6 URB2 CPEB4 NEDD8 CNIH4 EIF3G SLC2A8 OSGEP DTL ANKRD18A C3orf70 MARK4 PSMD12
PNP AP2A1 PLPPR2 MTO1 C2CD4B HMOX1 HRNR FGF5 FLT3LG STX6 CALML6 SIDT2 MAPK6 PHLDB1 LPAR5 EXOSC7 PRODH DNHD1 NXF3 HS3ST1 SURF2 OTOR AMBP ZNF800 SARS1
NAPSA KCNJ10 MRPL20 XRN1 SLC41A1 SMG8 SANBR ARHGAP35 PADI4 MED31 MYRFL LINC01620 VEZT IFRD2 FHIP2B PABIR3 PKIG TMEM94 OSBP HS1BP3 CLPSL2 SLC1A2 FERMT2 TJP2 CYP2B6
SIAE PCYOX1L RNF212 ELMOD1 NT5E PGAP6 PGAM1 SLC36A1 SSBP1 RTCB RNASEK FRS3 SMARCAL1 PHF20 BNIPL TCL1B LRRC72 INSYN1 MAP2K3 DMRT1 KIF26B TLX3 RFPL4A BTRC ZSCAN30
UBA5 MCOLN2 SPATA2 TPRX1 KLRB1 ZBTB45 SPATA18 RPS11 RASD2 FAM135B H2BC14 ING5 CCM2 GRM4 MYO19 LRRC10 EXOSC8 ITGA6 AATF RBM12 ZKSCAN7 ZNF440 RNF8 DPYSL5 NSUN7
TXNDC8 AGR3 ACSBG2 RANBP3L SCAMP3 DHODH VSTM2A RAB10 PPP1R3D PLEKHN1 MEPCE CDC5L HAVCR2 DAOA DIAPH2 PAIP2 BCL2L13 ARPC3 SYCE3 MAN2C1 ASPN TBC1D22A PEMT ZNF774 TRAPPC1
MS4A13 PDCD6IP CLEC7A NEK3 EXOG RAB15 PISD RGS22 CEBPZ ARB2A SLFN5 LMBRD2 FBXO7 UQCRC1 GLIS3 FOXRED2 VHL DYNC2I1 YP010 IKBKE-AS1 ZFAND3 FAM153CP CBX2 STAT3 CYB5R1
PF4 MSH6 CWF19L1 H2AC17 GPAM ZNF488 UGGT1 ZNF655 OR10Q1 EDN3 SH2D5 FANCG CCDC174 RPS6KA4 TSFM LLGL1 CCND2 ABI3BP LXN ZDHHC20 PRSS55 NCAPG BICRA ALG9 ALKBH7
ASH2L OTUB1 RPL14 VAV3 CDH23 YG018 HTR3B TRAF4 CCDC160 UGCG FTCD TYW1 TNRC6A ZNF544 KCNC4 PPEF1 EDAR WFDC5 RBMS1 TMEM258 RIC3 LGMN SLC44A2 AKAP3 TEX22
CSF3R ECHDC3 F3 REXO2 TMEM268 RGPD1 PAPOLA FAF1 FSTL3 ABCG4 MAPK14 EEF1A2 PDE7B PDCD11 RFC2 TES VIM ERG GLG1 EZH2 CHRNA7 KLHL24 USP16 F5H7K9 IPO4
NLRP8 TRAPPC5 DOCK9 DIDO1 PPTC7 ADAMTSL1 ITGA1 TRAPPC6B KATNIP NPRL2 CARTPT PRADC1 KLRG2 MAGEA10 NPB ARHGAP24 SMG1 MIDEAS ZNF396 KIAA1614 RAC3 GRAMD1A HPS6 ZBTB14 CDH7
MCRIP1 STX5 CLOCK OR8U3 CELSR2 C17orf58 VPS9D1 TMEM170A IL1RAP PTPN4 SLC29A3 RICTOR GABRG3 PDE12 DYNC2H1 TUBA4A PP13004 TRAPPC2L GGA1 DLAT KIF5C CHRNB3 SYNJ2 MGAT4C UBB
ALDH1A2 TPM3 PPM1E MRGPRD AFF2 ZNF549 UBE2E1 STX4 HEG1 CCDC61 FHL3 C1QTNF1 BARHL1 ZMYND8 CRACR2A SRSF10 PKD1L1-AS1 VPS37B TMEM88 LYPLAL1 C1orf198 PRAMEF18 SAR1B RPL24 KRTAP24-1
UBAC1 NHERF2 GPR45 MMP19 RPL41 MRPL4 C1orf174 EFNB1 KRT76 LSM4 LPAR2 EVL RAB3IP ALKBH2 ABCC3 SULF2 ZNF205 HYI IRF1 ZFP14 GPR34 NOTUM FRG2C SRSF1 TMEM51
TRMT1L RNF149 IFT56 ASB12 PRKAA2 GRHPR PANK2 TNRC18 RETREG2 NDUFA12 ZNF282 PRKACG PRKAR2A ICMT FLNB VPS41 SHISAL1 MT-ND1 FGD6 ARMCX5 TMEM242 MVD KCNN2 NMRAL1 NUCLEOLIN
MARCHF4 ODR4 EPB41L3 EFR3A PRKAR1B ZNF446 FUOM GLO1 BBX RAB22A STKLD1 PSMD4 GLDC RANBP3 H6PD RAD21 S1PR4 ZSCAN16 MRAP2 MRPS10 CDK16 UCN LAT DTHD1 CAPRIN2
WNT7B SETD1A FAM171A1 ATP5PB SIGLEC10 RDH13 ZGPAT DLK2 OTP RIMS2 ATP6V1C1 LTBP1 OLAH RAP1GAP2 PGPEP1L IP6K3 BICRAL ATP10D ANKRD17 ATP2B3 TBC1D31 MRPL19 DEF6 C1S SPEF1
PARVG FADS2 RALB BRINP2 DOLPP1 NDUFA8 RGCC ZFAND2B COMMD10 KCNA2 RIMOC1 SCN4B IPO7 BRSK1 SLC30A5 UVSSA NGLY1 NDUFAF7 ZNF639 CD6 SEC61A1 CCDC69 NFKBIA ANXA7 SQLE
ZNF134 IZUMO2 SLIT3 RC3H2 TRAP1 BNC2 TUBGCP3 C1orf185 THUMPD3 COX18 STMN4 CD226 LMLN OBSL1 PPDPF ZNF669 RIPPLY3 MYDGF GON4L TP53BP2 HOXC5 HS6ST3 SERPINA7 PITX1 ZNF233
KCNH6 MAGEC1 RPL23A CECR2 BAZ1B PCBP2 DBNL CCDC28A DNAH17 ARHGEF18 OR6T1 C10orf71 COQ5 ARHGEF17 LYSMD3 ATG7 SEC22A WDR89 TMEM70 TNC CCDC9B THRA DNAJA2 CDKL2 DLX2
FAM111B HSPB7 PPP1R14A PSAT1 TMED1 NAA15 SPMIP3 NDUFA7 DNAAF11 AP2A2 NEXN RBFOX2 FCRL2 P4HB MMP24 ADAMTSL4 TTI1 LOC81691 CNOT4 SSX2IP LAMB4 UBE2NL GMFB TCF25 CCDC73
SPINK1 CHRM3 NAV1 ETV3 CD36 GPATCH4 FAM193B THUMPD1 ACOT4 PPP2R3A RMDN2 APH1A ARAP3 TRIM32 GNAI3 RRP36 C12orf57 JPH1 ZNF623 ESF1 SLC35B2 CEP162 TMEM255B SCIMP BCAR3
I3L0H9 MFN1 IL40 LMAN1 SLC25A42 TSPAN12 ADAM21 GNL2 NCOA5 ACOT12 ZNF367 NDUFB11 IGFL3 GOLGA8Q FAM131A ADGRB3 SERPINF2 IGF1R CCL4 CDKN1C PTPN11 KLHL7 PLPPR5 INTS4 KIAA0513
CDC42SE2 UPK3A TBP ADCY3 TAF1L GLYR1 RANBP1 ENO1 DDX27 AKAP13 ORC6 HECTD1 CETN2 GTF2IRD1 FGFR2 TXLNA PTGDS DCBLD2 MANEA SV2A BCO2 CEP85L TCF12 NOP58 NME9
DGCR8 MORN1 TSPYL6 TGFBRAP1 NPY PDGFB MUC1 FBXO38 IFIH1 AGPS C5orf24 AMELY SH3BGRL2 RTF1 ASB8 SNRPC USP17L13 NANS SYT8 SAXO5 ENPP6 TLR5 ZDHHC18 HSPA12B VCX
HSD17B4 CPXM2 TFR2 CKMT2 PIK3CA GFRA3 NEURL1B CCDC163 LHFPL4 STX7 TENM1 WDR54 TULP4 SUPT4H1 ERLEC1 KRT10-AS1 EIF2B5 ARPC5 WIPF2 ARC ALG1 CNKSR3 MAGI3 MFSD8 AK5
SEPTIN2 EIPR1 PSMB11 DKFZP667F0711 SNX29 CLDND2 DECR2 GRTP1 CX3CL1 PPP2CA IL13 DRC4 TMEM168 BBS9 RBM23 ARRDC1-AS1 TRAPPC14 PSMB4 UCHL5 NUDT14 SWAP70 PAM CHD5 OSBPL10 YRDC
CDC45 SLC26A2 ZNF831 GNA14 NT5C SOAT2 NDUFAB1 MCTP2 CLEC11A RNF113A MAP2 HYPK AIRIM VPS25 MYCBP2 TAFAZZIN ADARB1 RAVER2 COLEC11 HDAC2 P2RY10 CTU2 HAP1 CLCF1 MCFD2
SNAI1 ZNF543 TIMM29 ATP10A JAK1 PDE11A TARBP1 ERBB2 CIP2A ATPAF1 KCNAB2 HOMEZ UBASH3B TGFB1I1 SVEP1 PKDCC EPG5 TSHR RMND5B CEBPZOS SESN3 CRTAM ZDHHC11B CBFB GYPA
PLEKHA7 SUMO4 ADAM8 SOD1 TMEM229B SNX10 CCDC134 SGSH MOGS SNTB1 CGN ERMAP PRAMEF3 SDF2L1 GATAD1 LONRF1 VANGL1 NME8 ABCG2 DHPS CALML3 MIDN PPP5C SRCAP RAB13
NOXA1 SPRY1 POLR3GL KATNAL2 PGK2 SLIT1 DHRS3 UST ARL6IP1 PLA2G6 RIOK1 UTRN PCDH8 CRTC2 CCNI2 JHY ZBED3 TTLL9 CLMN ZMPSTE24 NMU MAST3 DIMT1 ZMYM3 LIPA
OBSCN SEC16A PHF20L1 LRP5 IGF2BP2 ANKRD7 CCDC140 H1-5 ZNF20 ESYT3 CDK17 CEP15 LIAS TMEM209 TARS2 HSF1 DGKD FAAP24 TGDS RBM39 ZNF541 TTLL6 SLC24A2 NXF5 WAC
NEU3 KDM6B PRTG GLYATL2 ADAMTS3 CENPBD1P FER1L6 POLR3F CCN4 HYCC2 CARD19 SORCS1 FAM227B NPIPB7 OCIAD2 UNG NIF3L1 CAMKK1 ZMYM2 NOX4 SLC26A11 PARP8 FHOD3 TMEM196 IL32
TRAPPC13 SMPDL3B MSI1 DCUN1D2 NRG2 PPP6C DMRTA1 RCBTB1 PPP2CB GLB1L2 TNFRSF13C SPDYE1 DYNLT2B CDH22 SF3A2 LYRM4 SKAP2 EDRF1 RALY FYB2 AP5S1 PPP1R3B TTC39A CSDC2 ZHX2
SMC1A THRSP KIF18B SELENOK NCOR1 CIC FRYL CDHR1 CYP39A1 QSOX2 MRPL49 DDX60L TP53 IKZF4 INTS15 CDC25C USO1 TUBA8 TIGD7 SNAPC4 CENPB PHF5A PPP2R5E MAPK8 QARS
MEF2C TMOD3 COL28A1 ZNF844 FANK1 MFSD12 PSPH LOC101059935 TCTN1 HSD17B6 SPARCL1 HOXB9 USP11 CLDN18 ITPK1 ZP3 DBR1 RELA NDUFB1 HMBOX1 CACNA1S ZNF444 FBXO24 CNTROB CNOT3
RBM38 PCED1A ARF6 VTA1 LINC02907 POLH KIF4B PTPRD MARCHF7 STARD9 N4BP2L1 ABRAXAS2 CDC26 ANKAR ACY1 ZNF575 MCCC1 CAPN3 GRAMD2A SNCAIP EPHB2 C19orf81 ATP7B ACP1 RBM19
ACOT11 TOMM22 SYTL1 GRIK2 SLC36A4 MFAP1 NUP50 APMAP ZNF217 NCK1 FAM161B GPR152 ATP8B4 GNPTAB EVI2A LRRIQ1 PGBD3 SULT2B1 ADAD2 PDHA1 SLC50A1 TPI1 HSPB1 USE1 TYMP
TMEM234 RPL13 PHYH RNASEL THOP1 CASS4 ANKRD34C FAM13C TTLL7 SLA EBNA1BP2 EMX1 PSMC3 GMPS SLX1B MYBBP1A TMC8 HEATR4 CNTN5 GOLGA1 PRKG1 AL137798 ARHGAP12 RGMA COX5A
FOXD4L3 MAPK12 ADAM17 OXSR1 DERL2 PRKX EPN3 EIF4H NSUN3 OAS3 FUT6 RNF182 LAMP1 SSBP2 BACH1 FRAS1 ATG4C MIB2 ZCCHC14 PIF1 SPAG9 VWA2 IFNA1 SESN2 EFHD1
SOCS5 SLC71A2 ZNF628 ACKR1 KCNC1 ABI1 SYMPK DCLRE1A TSR2 ZNF133 MYH9 E2F1 CFAP96 CCDC70 NDUFA9 OR6P1 IQCE PRICKLE3 SLC39A13 GCNT2 SOCS4 TBL1XR1 GRK3 ADGRG1 G6PC1
DDIT4L KIAA0319 MMP11 DCC NEURL2 ZBED5 PCBD2 NDUFA5 RB1CC1 ELN DAPP1 MARVELD3 LGI3 ZFP90 GGTLC2 KCNJ5 CORO1C ZFP36L2 HHLA1 TOMM20 MYOM3 CLRN3 GOLGA6B GATA4 CLPP
PPP3CB DNAJA4 ZBED4 THOC3 GPR180 MAP1S MYL10 EMSY CIMIP2C C16orf78 BMF MTPN GALNT1 VCF2 RAPGEF4 BAG4 MYH6 SFSWAP L3MBTL3 ADCY2 CYLC1 PLA2G4C SLC75A1 FKBP2 AKR1C8
MYO1B NMUR2 EXD2 SCARA5 PITX3 DEFB121 XRN2 ENDOD1 LYPD6 MORN3 NUB1 MLLT11 MICALL1 CNMD GPC5 GARIN5A CDH3 IFNA10 MINK1 GPAT4 ALKAL1 SPI1 GREM1 ZFHX4 GADD45B
ABCB5 OOSP1 TNFSF9 SLC31A2 BIK GKAP1 KCNK6 ABCA7 ZDHHC23 CCDC125 NFASC DDHD2 FRMD5 G5E942 PTK2B ISM1 ZNF835 C10orf62 LSR PNOC TRNAU1AP OR11H4 WDR11 DCAF12L2 TM2D3
C12orf60 HIVEP3 TMEM170B RACGAP1 KANSL2 COPS5 ANAPC5 B4GALT3 MYO5A DSCAML1 PYHIN1 COX4I2 WBP4 CYC1 ERI1 NPY4R AGTPBP1 BOLA3 RPL5 KLHL17 MUCL3 PPP1R37 MGP MAT2A NPSR1
PSMA4 PHACTR4 RBL2 TRAPPC12 SMAD5 SEL1L RPAP3 CD151 FETUB TP53BP1 KLHL8 SELENOS SET TRIP6 BSDC1 HPRT1 LAMA3 CNOT10 CHMP7 PSMD10 UPK1B HMGCLL1 SOCS1 HOGA1 PXN
NANP STEAP3 GUF1 RTP5 MRNIP KRT7 TRPC1 PBRM1 CYP4B1 AVPI1 EID2B CBR1 WDR33 ADNP2 ARSB ZSCAN21 TREML4 GTF2A1 PARD6A MLF1 MRPL53 POGZ IGFBP5 MLST8 ZNF749
ALG2 TMX1 GBP5 R3HCC1L LZTFL1 PRXL2B DENND2A SPTA1 HTRA2 ZNF555 TFDP2 DDX3X TOX4 PCSK2 RGL1 CPA3 BOLA1 RGPD8 SP4 PACS2 NCAPD2 PON1 WDR86 C1QA ITGB5
CCDC93 SCAF4 XYLB ANKRD33B OR2K2 IRGQ C3 FMO5 ACBD5 AZIN1 ABCA5 DLL4 TBC1D20 LMAN2L CD79B P2RX1 FMC1 PACSIN1 CFAP210 APOBEC3G SYT15 IP6K2 TSLIG3B CYBC1 CCNP
ZNF439 MTA3 SEMA5A PCK1 DHX29 ARPP21 SUFU TFAM FFAR4 TMEM127 IFNA6 PLAC8 RTL8C HSPE1 NUSAP1 OR4C15 CHRDL1 PML FANCE SEC24C IL12B PABPC1 SLC9A1 RASA4B DLG1
SDE2 LIG3 RHOD NFKBIE MEF2D SLC9A9 CENATAC WDR19 UEVLD AGR2 KCNQ2 CHST10 CST3 DNAAF2 NSUN6 ZNF2 ZNF570 NDRG1 RPS12 MPP2 KCNF1 USP6NL MEIS3 H2BC17 GPR174
FHIT RAP1GAP DZANK1 ZFPM1 KRT33A PNN C5orf52 CES1 USP48 H0Y6H1 TRIM43 MBTD1 ASTL FXYD3 MYBPC2 HHLA2 ERP29 VPS26A GNAZ MAJIN TK2 AUP1 CNTF FAM27D1 CDH5
PKP2 KLF16 BNIP5 ITLN2 SPEG CDK11A IL20RA DERL3 SART1 SFXN1 LINS1 IGFBP3 PUM3 DCTN4 DAG1 RNF157 TMEM154 BRDT AMELX ABRA VDAC2 FBXL8 VCY1B ODAD1 SYTL3
ENTR1 KLHL34 DEXI EIF4A2 CACNA1G MAP3K5 FRMD1 BBS1 YPEL1 PTGFRN CNPY1 ANKRD13D OXR1 ERC1 GALNT3 SLAMF7 LRRC59 OSBPL9 APBB1IP UCHL3 LINC02903 RBM34 TRUB2 ARK2C ARMC7
AP4B1 TIMM21 FAM182B ZNF776 IMPDH1 DCUN1D5 MCC PDE1A CMTM6 AGAP3 ZFHX3 LTA4H PELP1 STK32B GIPC3 LRRC3 TAOK1 KCNE1 ASS1 ADNP EIF4EBP1 UBLCP1 CCDC137 UCKL1 KCNQ5
SLC6A6 CUTC WASHC4 TATDN3 PDXDC1 CSTPP1 TMEM67 PCDHB12 ANKRD13C BICC1 PRTN3 SPRED1 ADM2 FAM25G TSPAN3 SH3PXD2B YWHAG AKAP11 DOK6 CPD POM121 SEPHS1 TMIGD2 SLITRK5 RPL17-C18orf32
LOC388813 DPYSL4 EXOC7 DOCK8 DOHH S100A4 HOXD12 TAF8 ZSCAN4 SORBS3 MOSPD2 SOX10 NOL3 AVPR2 PIK3IP1 GJD4 PLA2G4A KHDRBS3 LIMA1 CSNK1G1 ATRIP SLK MYO18A SIGLEC5 PGAP2
FUNDC1 MRPL32 HAUS8 CSPG4 TMCC1 PRKD2 NAA80 IQCJ C9 PLGRKT PJA2 LRCH1 ZNF45 SHISA7 RERE CNNM1 COX6A1 ST3GAL2 PPM1A SH3GLB1 PKIB ZNF678 LRWD1 SACK1C TGFB3
TLR4 INHBB CDC25A GHITM NAB1 LRP6 SFRP5 KIDINS220 CCR7 RARRES1 CHP2 MKNK2 VPS36 IL10 USP50 DECR1 B4GALNT4 RCOR3 ACSL4 PLCE1 RBP4 SLC39A2 TMEM74B GSPT2 LRRC8C
MZT2A INTS1 FGF9 MAPK9 TFB1M NUP43 SEC11C KMT2D ARAP1 FEM1C GALNT11 SEMA7A AIFM1 DUSP14 IRF2BP2 TERF2IP ELK3 KLHL9 DAPK1 FGD4 SKA2 SLC10A2 NBPF14 PRDX5 EFCAB7
SFPQ TOR3A DNAJB5 SSH2 PIK3R5 ZNF709 ANKZF1 LAYN DAPK3 RBM27 IGDCC4 TCF21 QKI ERMP1 ABCB1 FAM76A ITGA7 ZNF689 ATIC MICAL2 ILF2 PRKAR2B VIP POLR2C DENND1B
C8B MTTP ELAC1 PDZRN4 NARS2 SLC7A6OS DLST STK16 RWDD4 C4orf36 FCHSD2 LOC100288336 ASAP1 JUND CENPT CAMSAP3 MED19 ECH1 TCTN2 EAPP PSMD6 PRKCE GON7 AK9 F11R
SMOC1 TMPRSS7 ST8SIA1 NOVA1 PPP2R5C TGM6 PKP3 MANSC4 DDX41 TMED10 SYTL5 RTN4 ZCCHC8 CENPE USP29 SMTNL2 CD244 SIPA1L3 FLG2 SEC61B UGT8 STAG3 LIN28A CAGE1 KCTD20
LSMEM1 STARD10 AGBL1 CC2D1B DPPA4 AIMP2 DMTF1 CGGBP1 ACTG1 CCDC89 MAG ATP8B3 SAMD15 MGST2 DHX30 SLC35H1 PI15 ADH1B DMBX1 SVIP ASB7 IGDCC3 PCDHB11 ZC3H6 POLR2B
ARSJ MEIOSIN Q6ZRL6 STXBP5 BIRC2 PPP1R12B MYO18B CPLANE1 ABL1 NDUFB2 SLC5A5 PLXDC2 MED9 TMEM229A IQGAP2 SQOR KIF23 EIF4E KTI12 CSN2 CASTOR3P VPS35 DNPEP VPS33A PTHLH
UTP3 RPP38-DT SLC44A5 IFITM2 CLIP3 ZNF670 ANKRD42 NUDT1 PHACTR1 CCT8 CCNT1 TMEM26 AHR PRMT2IP COQ10B CHIC1 NRXN3 XIRP2 GMPR ZNF7 ABCE1 GDF6 MEIOB CCDC50 A4GALT
KRT14 ZSCAN12 GGT2P PMM1 KRTAP25-1 UBE2S WDR5B VSIG4 POTEG FLNA NBPF11 TNFRSF10B AMIGO1 MAN2B2 WRAP53 GSDMA ZBTB41 SPMIP9 MS4A7 SAC3D1 DRAM1 GCC1 TRNT1 ACTRT2 PAQR5
ACAD9 SEPTIN10 OTUD4 CASP1 PVRIG UBXN2B PRAMEF8 MYO1D DTNA MRPS35 YAP1 CXorf58 MAP3K2 INA COL17A1 MCPH1 CIMIP2A PCDH11Y SNX14 MRPL15 MIEN1 THSD1 GCSH PIH1D1 RGS19
RPL34 MSH2 IPO13 MMUT CC2D1A PRORP CCL14 IFNA13 TESK2 RPL3 ELF1 KLHDC8B ZIK1 SNRPD1 ALDH1L2 MGAT3 KLF9 QPCT DYRK2 GDAP1L1 BRCA2 SMYD4 CRPPA MANF RASGEF1C
RBM10 PHF11 PTK7 CROT GARIN6 ZNF180 KCNJ5-AS1 MYO9B HEBP2 LRRC7 UQCC4 SLC7A2 TTLL8 ZBTB34 WDR75 INO80C MTHFD1 LTV1 OTOP2 BZW1 ZNF792 MSTO1 SIKE1 CACNA2D1 KIAA0753
CYTH2 CCDC57 POLG TCF3 LMBR1 SELL PTDSS1 USP46 HK1 ZNF532 ZNF346 MAGEB5 SNX19 IKZF3 ACAA1 HMMR PRRT2 ABHD10 R3HDM4 MAP3K20 TOM1L1 PHF21A PPM1D ZNF579 SPDYE2
DRG2 TMEM41B TRIM7 PPP6R3 LAMTOR3 TIMM17A KIT FAM89B SLC18A3 HUWE1 RCC1L SAAL1 NUAK1 NUP155 TUBA1C CD300LD UBE2D4 CDC16 METTL25B ABTB2 DBI SUPT3H PCNX2 G6PD LMNTD1
CYRIB SLC25A22 CERS2 UBA52 LMTK1 FOXC1 XPO6 SLC2A1 SOX30 OTUD7B ST8SIA5 IGF2R ACIN1 LRRC4B ZSCAN23 PLCL1 YA011 ARFRP1 GDAP2 SRRM5 FAM27B EXOSC1 MAF MAPK13 ATG5
OBSCN-AS1 CYP11A1 BCL2L1 PIGL CCDC24 CA11 ALDH6A1 GCLC DNAH3 SCN3A IFT25 AR NEDD4L VPS29 NTN3 ING1 PKN1 IRX1 NPR1 SPICE1 IL12A RNASE10 IPPK AL583828 MFSD2A
PAGE5 UGGT2 PRAMEF7 KCNMA1 LRRC9 CYP4F22 ADGRF3 BCL7A LMF1 ATP5ME ARL2BP CT45A1 DHCR7 SCAND3 UGDH SLC25A3 RBM28 GLIS1 TULP2 AOC3 CIB4 APOO OTUD6A EPX ZIC3
ZNF701 IRAK1BP1 ZNF25 MAML2 OAF TBL3 CTDSP2 NET1 SGO1 ELAVL1 RNASEH2B TMPO Q86VG7 FOXD3 C22orf15 HSPD1 ALG8 NKPD1 MARCHF2 DLL3 RBM15B BPHL COQ6 ZNF148 SLC35B1
NFYB C1QTNF2 COX6C TMEM98 EHBP1 DLG2 SCTR TBC1D19 ANKRD12 SHMT2 QRFPR P2RX4 ETV4 SDC2 SPRY3 IFNB1 ACTR5 RNF181 CDKN1A MRPS16 BAD SLC28A2 GZMM ERCC5 ODF2L
NAGLU B3GNT7 PMPCA HSBP1 TIGD6 SLC25A26 TCEANC2 TSTD1 ATP9B FLII BAHD1 CGNL1 PSPN PRELP WHAMM CLEC3B ATP5F1C FAAP20 MAGEH1 TCF7 ANTKMT TMEM121 CBLC NTF3 CDC23
